# cilium organization

Organism: Homo sapiens
Source: Harmonizome dataset GO Biological Process Annotations 2023
Set type: biological process
Association: gene-biological process associations from curated gene annotations
Measurement: association by literature curation

A process that is carried out at the cellular level which results in the assembly, arrangement of constituent parts, or disassembly of a cilium, a specialized eukaryotic organelle that consists of a filiform extrusion of the cell surface. Each cilium is bounded by an extrusion of the cytoplasmic membrane, and contains a regular longitudinal array of microtubules, anchored basally in a centriole. (Gene Ontology, GO_0044782)

Genes (229):
MAK, RAB1A, KIF3A, CIBAR2, ATP6V1D, ATAT1, AVIL, PLA2G3, CDC14A, IFT20, MBD1, PKD2, PARVA, FOXJ1, IFT172, FUZ, RILPL1, CEP126, RAB17, MARK4, B9D2, CEP250, SSX2IP, TEKT1, IFT122,
TEKT3, SCLT1, DYNLT2B, MNS1, DUSP23, IFT38, HYLS1, TMEM237, SEPTIN7, CFAP61, DYNC2I1, RFX2, RP2, CEP83, KIF3B, MACIR, CEP290, IFT57, CEP41, RFX3, BBS9, CFAP298, KIFAP3, PTPDC1, NHERF1,
IFT140, DNAH5, RABL2B, TMEM231, EHD3, WDPCP, ABLIM3, C2CD3, RILP, MAP4, TTLL8, ARF4, UNC119B, WDR54, IFT22, IQUB, WDR19, CEP19, POC1B, CATIP, IFT27, TBC1D31, FAM161B, GBF1, KIF27,
TRAPPC14, CFAP58, FLNA, TEKT2, TCTN1, TTC17, IFT80, KIF24, TMEM216, ODF1, HDAC6, IFT54, RRP7A, ASAP1, IFT43, TXNDC15, IQCB1, DRC9, PHIP, CCNO, NPHP3, RAB8B, MKS1, CFAP161, IFT74,
IFT46, ATP6V0D1, ARMC9, WDR35, RILPL2, NEDD9, CCDC66, NOTCH1, CEP164, DZIP1, ARL13B, TEKT4, FHDC1, CCDC32, EHD1, PLK4, BBIP1, TTC8, DCDC2, BBS5, RTTN, TMEM107, GSN, TEKT5, IFT70A,
DNAI2, AHI1, SEPTIN6, CFAP126, ROPN1, DISC1, IFT52, OFD1, CFAP263, BBS7, TSGA10IP, B9D1, CCP110, WDR90, SNX10, CFAP20, CEP131, AURKA, TCTN3, CILK1, TTC21B, TMEM17, ARL3, FAM149B1, CIBAR1,
CEP20, CFAP221, SNAP29, TTBK2, TTC29, BBS2, EHD4, IFT25, EHD2, STK36, TMEM138, OCRL, TOGARAM1, TMEM67, RAB23, ACTR3, CC2D2A, CPLANE1, BBS4, ARMC2, NME8, TTLL3, DYNC2H1, CDC14C, HOATZ,
NEK1, SPAG16, ALPK1, DZIP1L, PIBF1, RAB8A, ROPN1B, CEP78, KIAA0753, FBXW8, BBS1, MKKS, FNBP1L, MCIDAS, CFAP54, IFT81, TMEM250, CDC14B, CFAP184, ABCC4, POC1A, PTPN23, ARL6, NUDCD3, DNMBP,
CFAP47, DNAAF1, CFAP70, PCNT, CCDC57, FAM161A, CFAP43, DRC2, TTC39C, IFT56, CEP162, RAB3IP, TCTN2, GALNT11, CCDC28B, FBF1, CEP89, ACTR2, CPLANE2, SEPTIN2, INTU, RPGR, CPAP, DYNC2I2, IFT88,
TTC36, ABLIM1, KIAA0586, UBXN10

Link: http://amigo.geneontology.org/amigo/term/GO_0044782
